Abnormal Locomotor Behavior MP:0001392
Mus musculus, Enrichr library MGI Mammalian Phenotype Level 4 2024

Set type: genes associated with a phenotype
Resource: http://www.informatics.jax.org/

Genes (218):
Gmps Pikfyve Vps26c Pcdhgb1 Vgf Oprk1 Micu1 Slc35a3 Adcy1 Slc25a46 Col6a1 Eml1 Septin3 Dtx1 Kcnj6 Npy2r Pacrg Chrm4 Tom1l1 Lgi4 Nek2 Fam91a1 Hcrt Pax1 Dcun1d5
Spn App Rsbn1 Ppp6c Scyl1 Pcsk2 Epb41l1 B3galnt2 Cacna1a Hpca Hlcs Coq3 Ubxn1 Rab3gap1 Trf Lepr Nherf1 Ireb2 C3ORF84 Ucp2 Adh7 Adam20 Thsd4 Ercc8 Runx3 Kcnb1
Chn1 Chodl Sema3e Espn Frrs1l Ahi1 Slc12a6 Tk1 Il2ra Myg1 Mtpap Shank2 Kcnma1 Bltp2 Samd7 Sgce Ctsa Npr2 Slc19a3 Cplx2 Syt2 Gigyf2 Naglu Abhd14b Dnajc11
Nxph3 Slc17a5 Dgkk Mars1 Neurod2 Grin1 Pip5k1c Ube2i Nfatc1 Nxn Brme1 Mxra8 B4galt2 Kcnn2 Stac Rbm6 Emc10 Cwh43 Cpe Gpr37 Ank2 Atp7b Cryba4 Syne2 Tlr4
Kcne1 Hexb Drd2 Ss18l1 Gnao1 Rnd3 Ryr1 Nrgn Tanc2 Abcd2 Alms1 Zfp280c Cspp1 Dnajc5 Tor1a Calcoco1 Tlr2 Vdr Reep1 Pfdn1 Cacng5 Spg21 Chrnb1 Ctsf Pitx3
Cln8 Plcb4 Sez6 Sp4 Mgat2 Zfp787 Camk2a Cdk5 Cp Kcnk2 Ccr5 Col1a1 Cacna2d2 Cnih2 Hcn1 Cdh23 Retreg1 Plppr5 Cdk4 Adgrg6 REN Tspyl4 Smad3 Htra2 Ralgapa1
Nfatc2ip Crtac1 Dync1i2 Zfp786 Atp1a3 Bcl9 Kcna1 Comt Kctd12 Scn8a Psap Limk1 Ercc6 Gria1 Ntf5 Cd68 Gbx1 Lrrk2 Qki Inhbb Cacna1b Dguok Gsto1 Grm8 Ehmt2
Gabra1 Plb1 Cav1 Foxb1 Elmod1 Ap3b2 Lrrk1 Tspyl1 Rprd2 St8sia3 Tg Mprip Mb Ptchd1 Apoe Epha4 Mecp2 Vps37b Snca Dusp11 Itpr1 Arglu1 Gfod1 Vangl2 Strbp
Cib1 Npc2 Ikbkg Zmpste24 Adgrg1 Cacnb4 Ppargc1a Magel2 Adam11 Sco2 Snap25 Cimip1 Ano8 Gnb1 Tardbp Vim Il2rb
